# hsa-miR-1587

Organism: Homo sapiens
Source: Harmonizome dataset TargetScan Predicted Nonconserved microRNA Targets
Set type: microRNA
Association: target gene-microRNA associations predicted using nonconserved miRNA seed sequences
Measurement: association by computational motif search

Genes (544):
ZNF382, ADAT3, CD177, CD1B, ZNF594, ARMS2, CHRFAM7A, PPM1J, KCNE3, TAOK2, TMEM216, EFCC1, CCDC68, MS4A14, HNRNPA0, WDR1, MSANTD3, BEST1, RAB22A, BEND6, CAMKK2, SACM1L, LAPTM5, NAGA, PRKAR2A,
MAN1C1, ZBED3, ATP2C1, ZNF250, SPAG8, IL17A, CD209, LYPD6, USP30, CRISPLD1, CCK, ANTXR1, ICOSLG, SLC7A4, TNC, VAT1, DCDC1, DAP, DHCR24, GIN1, GHDC, AVPI1, GP9, ZMAT3, MEGF9,
GZF1, SLC38A12, CDH6, SLC22A15, MRPL43, ARL2BP, TMEM248, SLX4, ARL10, ZNF548, SOWAHA, CFH, ZNF609, MKX, RIPK1, PPM1M, SGMS2, SLC35E2A, MLKL, TTLL6, TRAIP, HAS1, GLIS3, ATP6V1C2, MYNN,
NFX1, ZNF212, NIPSNAP1, KMT5B, BEND7, DOCK5, GPR39, TNFAIP3, KAT2A, CD1A, TTC7B, ZNF671, SOX5, PDE4D, TM2D3, IGFBP4, CTLA4, TSPAN11, KRT78, DAO, TMEM43, ACRBP, TMEM151B, CNTNAP5, IFT22,
TJAP1, DLX1, ATF7IP2, PAK3, ZNF737, PLLP, ENOSF1, PAX7, LENEP, AEBP1, CDC25A, IRF1, PRXL2B, B3GALT4, PIN4, STRIP1, UBE2F, VWA2, ZNF14, APRT, MID1, UPP2, TLX1, DERL3, MAF1,
PRPF4, PBXIP1, CIMAP1D, NME3, TRIM44, SNX19, TTYH2, SACK1A, RPL27A, PPP3R2, VPS9D1, ABCF1, NPC1L1, CUEDC1, CNKSR2, RAB6B, KCTD17, LCN1, TMEM92, FAM3B, EPHA10, WFDC5, ZNF219, FAM107B, NCAN,
MAMDC4, TAB1, PKIG, SDHAF2, PHLPP1, COL6A2, NIPA1, MDGA1, GIPC3, BRK1, ISL2, SEPSECS, GLB1L2, FBH1, LMF1, NPY, CHRNA7, UQCR11, RNMT, PPM1H, PPP1R16A, CAMKK1, HAND1, ST6GALNAC2, SDC3,
MARVELD1, COL5A3, EPB41L2, TNFSF8, HELZ2, ADCY10, ZNF410, G6PD, KCNIP3, INSIG2, SDR16C5, LTA, GIPC1, PPP1R16B, TCF7L1, TGFA, GSPT1, SYN2, GTF3C3, ATP5IF1, SLC11A1, MEN1, EEFSEC, VPS4A, INHBC,
CABLES1, SOX8, EREG, WDFY4, P4HA3, ADIPOR1, PRPF38A, MAGI1, FBXL7, DOK4, SLC35B4, NFRKB, SEPTIN8, GDAP1L1, SLC2A6, PHF11, CAND2, FLT1, SBF2, MGAT4A, NCK1, SMAD5, CDR2L, TBC1D30, NMNAT2,
ICOS, JADE1, SLC46A1, PGAM5, EIF5, CBX2, STRA6, SF3A3, UBOX5, TRAM2, PRMT2, CYP3A4, ZBTB11, SIRPB1, FBXO45, KLK13, YWHAH-AS1, FRAT1, TDRKH, UPF2, SLU7, GPATCH8, CYB5R2, LNX2, TANC1,
SGO1, SOX7, MSX2, PLEKHA5, RUNDC1, ABR, NAA60, IARS1, PLPPR4, H2BC18, BTBD2, P2RY2, ATF7IP, PYROXD1, MIA, AMMECR1L, FBXO17, DISC1, FBN1, PREB, FLVCR2, ZNF398, KIAA1143, MATN2, PCSK2,
TGM2, CDCA4, SLC4A1, EEF1A1, AAGAB, IP6K3, ARID5B, PTPN14, ECE2, SDAD1, TSPAN18, ZNF418, FBXO48, ARCN1, CPTP, PDZRN3, GTF2H5, TRPV6, PJA2, C19orf25, KCNJ10, NUGGC, GATAD2B, SLC39A4, OTOP2,
PTPRN2, TCHH, ZNF319, PAFAH2, G6PC1, IL18BP, SHQ1, SYT9, CYB5R3, PHETA1, NUDT16, AQP2, NEMP1, FBXL18, CFAP144, FAM110B, RGSL1, EPB41L3, DCAF16, ISCU, TMEM97, IL36B, AXIN1, SLCO3A1, KCNJ1,
KLK11, CMTM4, OSBPL7, IPO4, SEMA7A, PANX2, CRTAP, P4HA2, SERPINE1, CCDC13, ELAVL1, TWF2, ACOX3, ING1, YTHDF3, SLC39A13, TMPRSS13, STON1, LMTK1, ZNF705D, GLRA4, TEX56P, TCF12, NKAIN2, KCNJ13,
DPY19L1, TMEM33, HOXA13, SYNE4, CLCN2, ROMO1, RAB5A, UQCRC2, LCA5, FOXN1, CLMN, LRRC32, KLF6, NICN1, WASHC4, GRIN2A, ITM2C, DNAJB12, STEAP3, MSI1, SEPHS2, TLE1, CLEC3A, ACCSL, IL1R1,
TAL1, DUT, SHLD1, SMIM12, FABP2, LENG9, C19orf84, ZNF573, MRTO4, TESMIN, SMCR8, P2RX6, SLC6A20, SERF2, YWHAH, MBTD1, ZC3H7B, FNTB, ZFP2, FAM13A, ATP6V1E2, HOXA1, POTEM, GBX2, IL33R,
ARMC10, CHURC1-FNTB, SPATA8, FBXO10, FBXO25, ZNF20, CNIH2, SEZ6L, PLXDC2, MSL2, RGL3, PTCD2, ISX, LRRC8A, P2RX7, TCF7, CLPB, GRIP2, POU2AF2, FNIP2, PLEK, PAX3, MAST3, TSPAN33, SLC13A3,
NALF2, ZIC4, COPS8, PRMT2IP, GATA2, WNT5A, SYCN, ALS2CL, RNF224, ZBED1, PFAS, ILDR1, C10orf90, LRP8, SULT1A3, ARFIP2, SAMD12, TRIM9, FBXO4, SULT1A4, IRX2, MOSPD2, MPZL2, ADGRB2, HDAC5,
TGFBR3, FAM3D, SYT5, ULK3, ZNF787, GABRR1, ACSS2, TRIM66, TSPAN7, ABI3, EPS8L2, ELF5, NAPB, BARX2, SH3GL3, FAM86B1, SPON1, LILRB2, TMED7-TICAM2, SELENON, C2CD2L, TICAM2, EEF2KMT, DDX51, MYADML2,
LEMD2, PLEKHM1, DCANP1, PLCD3, HOXB13, KRT71, C16orf82, TCP10L, AKIRIN1, TLR6, AKR1E2, SP100, SPECC1, CNTNAP3B, TTC14, TMEM231, POLR2D, FOXH1, CNOT4, NUS1, NANOS2, UBXN6, ZNF776, MLH3, MUC5B,
PRR16, USP11, NRAP, FAM86C1P, PARN, SLCO2B1, NIT1, PTK6, ATP6AP1, CABP5, GOLGA7, NBPF3, HOXB9, PRAF2, BLOC1S3, TTC1, CD99, CDKAL1, DNAJA2, DNAJA4, VILL, PSD4, SPMIP2, FAM114A2, GATD1,
SF3A1, OPN5, RBM22, DDR1, PPM1N, WARS1, CDK5R2, DIPK1B, LGALS12, RP1L1, LSM2, CMKLR1, IMPG2, MUC13, SPINT1, MIR9-1HG, GPR156, OXCT1, STK38

Link: http://www.targetscan.org/cgi-bin/targetscan/vert_70/targetscan.cgi?mirg=hsa-miR-1587
